GO term: aflatoxin metabolic process
Species: Bos taurus
Database: Gene Ontology annotations
Description: The chemical reactions and pathways involving aflatoxin, a fungal metabolite found as a contaminant in moldy grains that induces liver cancer. Aflatoxin induces a G to T transversion at codon 249 of p53, leading to its inactivation. Aflatoxin is converted to a chemical carcinogen by P450.
Identifier: GO:0046222
Synonyms: aflatoxin metabolism
Parent terms: is a mycotoxin metabolic process
Aspect: biological process
Evidence codes: IEA electronic annotation

Genes annotated directly (1):
- CYP2W1 (cytochrome P450 family 2 subfamily W member 1): involved in, IEA
